GO term: protein localization to cell leading edge
Species: Dictyostelium discoideum
Database: Gene Ontology annotations
Description: A process in which a protein is transported to, or maintained in, a location within a cell leading edge.
Identifier: GO:1902463
Synonyms: protein localisation in cell leading edge; protein localisation to cell leading edge; protein localization in cell leading edge
Parent terms: is a intracellular protein localization
Aspect: biological process
Evidence codes: IDA direct assay; IMP mutant phenotype

Genes annotated directly (3):
- DDB_G0289987 (hypothetical protein): involved in, IDA (has input lst8; has input pikF; has input plaA; has input sgcA) PMID:29118357
- hd (Huntingtin family protein): involved in, IMP (has input nhe1) PMID:25149514
- pakB (PAKA subfamily protein kinase): involved in, IDA PMID:23699396
